Organism: Homo sapiens
Source: ChEA3 tissue library, other lower GI
Content: genes co-expressed with the factor in samples of this tissue

Co-expressed genes (300):
PXDC1, METRNL, KDM6B, NTSR1, CSF1, CCN1, PLXNB3, NBL1, CAVIN1, RHOB, TNFRSF12A, CACNA1H, CTIF, CDKN1A, MYADM, RCN3, MEF2D, CACNA1C, MICAL2, GRK5, C11orf96, MIDEAS, CSPG4, FILIP1L, RCAN1,
MYL9, TNXB, TNFRSF10B, BAG3, MAP3K14, PLIN4, NFATC1, MAFG, TNS1, CSRP1, GAS7, HSPB8, LRRC32, BDKRB1, PODN, TBX1, CYTH3, PIEZO1, ARHGAP23, TFE3, PIM1, BCL7B, EXT1, RTL3, RP11-64B16.2,
BCAR1, NPTX1, FOSL1, NR4A3, GPR17, MAPKAPK2, MFAP4, CBX7, EGR2, CMA1, EGR3, PLEKHO2, PIP5K1C, DNAJB5, CLIP2, LMNA, TP53I11, GPRC5A, RBPMS2, RUSC2, MRC2, RAPGEF1, RIN3, ABL1, GLIS2,
TAGLN, VSIR, EPAS1, NIPAL4, SGCE, PXN, MYO18A, ATF4, TGFB1, EEIG1, TP53INP2, PBXIP1, VASP, BCL2L2-PABPN1, ARHGEF2, HMCN2, PRIMA1, DIP2C, SPSB1, RP11-577H5.5, ANGPTL2, SRF, KCNQ4, ZER1, COL6A2,
SSC5D, WNT9A, ATP8B2, PPP1R18, ITPKB, AMOTL2, MAN2B1, PRELP, KLF2, RASL11A, ARHGAP24, LASP1, MSRB3, PTPRN, MMP28, WBP1L, TEF, FHL2, SELENON, HDAC4, TEAD3, TPPP, MRGPRF, DGKZ, ADGRE5,
NECAB2, FGFR1, BCL9L, SLC8A2, MTSS2, CTSG, SLC25A23, LDLR, TUBB2A, LRP1, CRAT, AFAP1, OPTN, GALNT2, TNFAIP1, GNA12, PFN1, EHD1, DPT, NDST1, CAMK2G, EMP1, KLHL29, FHL1, NTM,
GEM, MMP2, IRF2BPL, LIMS2, SKI, STK40, NCOR2, COTL1, PHF1, TRIM8, HAS1, ADAM19, NIBAN1, CNGA3, SERPINE1, ISCU, NPAS4, NCS1, PRAG1, SH2B2, GRIN2D, BHLHE40, SNX33, TPSAB1, RNF112,
ACOT7, DUSP5, SLC9A1, TOM1L2, PLEKHO1, ECE1, HES4, PPP1R12C, PER1, DKK3, CRTC3, SLC1A5, MAP7D1, AGPAT1, TIMP2, SESN2, PLEC, SPRR2F, JADE2, RASA3, FAM219A, RTP5, PPP2R5B, NCK2, REEP2,
ZFAND3, ALKBH5, RASD2, COL5A1, HR, NR4A1, SLC12A4, DUSP8, AXL, CCN2, RAB7A, DPYSL3, RARA, KLHL38, TEX261, MFN2, IRAG1, IGFBP4, SREBF1, SLC41A1, FTL, MED15, PLXNA1, SIRPA, RGS2,
COL6A1, BGN, TTYH3, CYP26B1, TRAM2, INPP5A, SYNPO, CCDC80, NRP2, SPEG, WWC3, EHD2, GPR176, LMOD1, CDH23, ZNF469, NAV1, RPTOR, HELZ2, HSPB6, GALR2, COLGALT1, BDKRB2, KCNMA1, ZNF219,
ITGA7, LOXL2, KCTD5, PXDN, SMTN, DVL3, ZYX, ACTN1, SHISA5, MMP23A, AC004057.1, DENND1A, ITGB5, OR2S1P, RNPEP, GDE1, SRPX, NOMO1, ELF4, CCDC9B, PTGFRN, VEGFA, HS3ST3A1, GIPC3, TPP1,
FGF16, OLFML2A, KCTD10, PRKCA, MIB2, CAV1, PDLIM3, HOXC8, UBE2R2, SH3D19, TPM2, IQSEC1, THBS2, AOC3, EFHD2, CAMK2N1, TMEM51, MMP14, PDE4B, CDR2, ICAM5, THRA, EFNB1, FAM131C, SLC45A3

Transcription factor: JDP2 (Jun dimerization protein 2)
